# BITHIONOLOXIDE

Organism: Homo sapiens
Source: DGIdb

Targets (7):
- EYA2 (EYA transcriptional coactivator and phosphatase 2): DTC
- GMNN (geminin DNA replication inhibitor): DTC
- RAPGEF3 (Rap guanine nucleotide exchange factor 3): DTC
- RAPGEF4 (Rap guanine nucleotide exchange factor 4): DTC
- SUMO1 (small ubiquitin like modifier 1): DTC
- SUMO2 (small ubiquitin like modifier 2): DTC
- VDR (vitamin D receptor): DTC
